Organism: Caenorhabditis elegans
Source: Gene Ontology annotations
Aspect: molecular function
Evidence codes: IBA biological aspect of ancestor

Genes annotated directly (1):
- C04H5.1 (Multifunctional methyltransferase subunit TRM112-like protein): enables, IBA

GO term: tRNA methyltransferase activator activity
Binds to and increases the activity of a methyltransferase.
Identifier: GO:0141106
Parent terms: is a enzyme activator activity; is a methyltransferase regulator activity
